Organism: Homo sapiens
Source: Harmonizome dataset TargetScan Predicted Nonconserved microRNA Targets
Set type: microRNA
Association: target gene-microRNA associations predicted using nonconserved miRNA seed sequences
Measurement: association by computational motif search

Genes (789):
SPRR2G, SLC7A6, STRN, FXYD3, CD1E, IRAG2, COX10, SPATA31D3, TRIM61, SPATA31D1, TET2, EPS8L1, TSPYL5, PLAC8L1, NHERF1, CSNK1A1L, ARHGAP9, ALDH3A2, SPOCK2, DNAL1, ARF6, NOVA1, UGT3A2, AGGF1, IRGQ,
STMN2, RNF14, IFI6, NHLRC3, BUB3, UPB1, CD300LD-AS1, UBE2E3, FAM186B, ISX, FKBP7, PPP4R3B, CASP8, SVIL, DUS2, REG3G, IER3, ISLR, FLG, PRLHR, RBBP9, NAGK, SELENOP, HDAC6, BCAS1,
ARPP21, PPP2R5D, SPRING1, OCA2, SNCB, PRKAR1A, CDCA5, ACTL10, CLEC2D, TFCP2, ISLR2, IL17A, TAF15, NFE2, ERAL1, C19orf84, BEST3, RAB7A, PTK2B, KRTAP5-4, PILRB, WNK3, LYPD5, NETO1, VNN1,
OSBPL3, HPGDS, CPS1, PPP1R13L, THRSP, GBP2, PCNX2, UFD1, KCNB2, SLC14A2, PCDHB4, DACT2, C1GALT1C1, LY6G6C, WDR46, OPTN, PA2G4, CPA5, CARD10, NAAA, SCAF1, RD3, TLR2, CASP14, HES1,
LMNA, GJB4, RPRD1A, RCC2, TRIM67, DHDDS, NYNRIN, IDS, ADORA3, CXCR1, CXCR3, EIF5A2, PROCR, GSTM3, TULP4, CARNS1, CSNK1A1, MPIG6B, ODF2L, WBP2NL, SEZ6L2, TBC1D25, PRR23B, CLDN9, TAF2,
ENO2, HDDC3, SORBS3, FKBP10, PCGF3, ODAD1, SOX6, SLC1A7, SPATA31C2, PDZD7, WNT10B, NLGN2, SNRNP25, UBE2O, GPAA1, ATP8B3, CD74, PCP4L1, SHKBP1, PLA2G12B, MTRR, PHOX2A, FREM1, FOXD3, OSBP2,
THY1, ART5, SMIM10, APOA5, TYROBP, EPHX1, TNFRSF12A, FLJ45513, HTR5A, HAPLN4, EFNA4, FAM168A, GFAP, PRRT3, CNPY3, TMT1B, SPATA31F1, C1orf226, DCAF4L1, EIF5A, PSME3IP1, VAX1, ZNF93, PDE8A, CHAF1A,
CHRM1, WARS1, ATM, CAMK2N2, FHIT, ILRUN, CDK5RAP1, TIMCC, MAB21L4, TRIM48, ZBTB33, RSKR, IL2RB, DIDO1, SCRT2, YARS1, SPOCK3, SEC23IP, TMEM132E-DT, GLP1R, AHRR, BTBD2, TLNRD1, ASB4, VGLL1,
TMED1, DDX17, CD53, FOXF1, NCDN, XAB2, ACVR1, KRAS, SYNPO, CHMP1A, FHL3, PHF2, RAD51B, ZBTB7B, LRRC27, VSTM4, ILK, MARCKSL1, NBL1, MRPL49, PADI2, LOC81691, CCDC106, HLA-A, MAK16,
SLC26A11, LTF, DOCK2, KANK2, DISP2, BAG5, TNNI1, LNX2, EVC, POLR2E, ZNF557, MICOS10-NBL1, MBD1, KLK6, ADCY2, ARRDC5, TNFSF12, FNBP1L, PRPS1, MRPL24, SH3TC2, MAFF, MEGF6, RIMS1, RIOK2,
BTBD18, KRT31, TMPRSS2, SULF1, CHRNB2, LOC100506422, ELMOD3, SMDT1, ZNF740, SPARC, ATP5MG, C16orf46, ZNF2, KIAA0825, ZNF490, SLC25A37, STX11, MXD3, ASH1L, ALOXE3, PGAM5, ACY3, LHX1, HABP2, KIF5A,
CDKL2, ZNF324B, DDB1, UNC119, A4GALT, TRH, IRX3, ABLIM3, SFT2D3, RBM38, PLEKHH1, B3GNT7, HOXB1, ZNF337, CIB2, NRSN1, PIGU, PTPRH, VSIG8, RPS24, PRRT2, SIRT2, FNIP2, TIRAP, RIMS4,
MAP1B, RSAD1, CHST6, FARP2, SLC16A2, SLC9A1, GOLT1A, MGRN1, OAF, KCNMB1, CRTAC1, MAGIX, GREB1, CAMKK1, KRT1, STMND1, HDAC7, IGFBP5, CST9, NGB, FLVCR1, ZNF100, CCDC85A, NCS1, CDH5,
KCNK5, IP6K2, PHF23, AKAP6, PHF20, KRT3, NODAL, PEAR1, MARCHF4, FOXN4, MON1B, BRPF3, ARAP2, BRME1, BCR, FAM222B, NOC3L, MARK2, AXL, PFKFB2, MYPOP, RAP2B, NRK, SRSF7, PLD1,
TTC7A, TOLLIP, ACVRL1, DTX4, SPRN, RHOF, SLC34A2, HBS1L, UQCC1, DUSP18, MMGT1, ALDH3B2, TAL1, TNRC6A, NSG2, SCN3B, ZNF217, OGN, SLC52A2, APBA2, SAMD9L, KLHL42, GPX3, FBXL2, ZDHHC5,
RS1, DNAH8, DDX51, SLC17A7, ZNF277, COL15A1, CTXN2, ITGA10, GSTM2, RAC1, FKBP8, MED20, TGS1, SAMD4B, TBKBP1, NACC1, SNRNP27, PSMB2, ZNF384, MARK1, ATN1, KRT25, WNT4, MPDU1, MN1,
DBN1, DCDC1, NALF2, CLDN11, ETNK2, PRMT2IP, LTA, HECTD2, CRABP2, HSPB6, TTBK1, NEK7, PAG1, ARL13A, PRUNE1, PIP4K2B, GRIK5, STRN4, CREG2, KIAA1143, CDC42SE1, PCM1, SZT2, CIAO1, SPDEF,
SH3D19, NFE2L1, SLC1A2, ZNF211, AQP2, MTHFD2, SART3, MYBL2, SMARCC2, EIF5AL1, C20orf202, EIF2S3, ADAM19, ATP2B4, AQP10, ZBTB7C, ZNF626, CRLF1, ZNF662, PNPLA3, JAGN1, FRMD1, SNX9, ILF3, ZNF512B,
PLXNB2, PLXNB3, ARHGAP23, PRKACB, CD300A, NHLH2, PPP1R16B, CDR2L, EDN1, HIPK2, DAGLA, TM4SF1, RUFY3, VCAN, MOB3A, MRPS11, OPN5, PDE6H, YWHAE, CES2, SCUBE2, ACTN4, E2F2, CKAP2L, GPSM1,
BAGE4, SLC26A1, RNF5, IQSEC1, ANAPC13, NLGN4X, TPP1, TLN1, POLA1, STMN1, PLPPR5, MYEOV, PRSS55, KRT39, TDRKH, ERV3-1, TMEM120B, RMDN3, BAGE5, ZSCAN20, B3GALNT2, TMX2, UGDH, LTBP1, TRPM2,
SLC25A13, COMMD9, ARK2N, IK, ASH2L, FOXI2, SIRPB1, CD93, DPP9, KHNYN, SRGAP2, ZNF689, RTL8B, IGF1R, FPGS, SEMA6A, ANKRD13A, SMOC1, GDF11, EOGT, PPP4C, ZNF688, CAPN11, SYNGAP1, ELK1,
SLCO2B1, ZNF273, HNRNPC, ACTR8, FBXO9, PLEKHB2, GRK3, RBM33, RETREG3, RHPN1, BFAR, API5, EEIG2, EDN3, TMEM37, CLCF1, UCHL1, ALOX12B, GDPD5, C2CD4C, AK9, DRD2, SUGCT, ZC4H2, MSI1,
NPSR1, ADRA2B, ZFP64, CNN2, SH3GL1, EPHB3, HHLA2, HSF2BP, MPV17L, FA2H, REXO4, RBM17, CHURC1-FNTB, KHDRBS1, ADGRA2, CTDSP2, KCNC1, SSX1, INPP5B, NGFR, FNTB, DAZAP2, IRF5, ZXDB, CZIB,
POLDIP2, IDH3B, SV2A, PSMD1, DKK3, AMIGO2, EYA3, ABCG2, DACT3, ECT2L, GABPB1, GSDMB, HTRA3, RAB6B, COL26A1, GLDC, CABP4, BAGE2, APOBEC3D, ERF, WASF2, NDST3, LPCAT3, TGIF2, HOXB13,
MCL1, ASPH, SFXN3, BAGE3, RPAP3, ANKRD26, RHBDD1, SIRAL2, TPX2, SELP, B3GNT8, MCPH1, TTC9, SIAH3, SLC6A4, COL9A2, CELF3, JUND, TMEM143, ENY2, ANKFY1, VASH1, SIN3B, MOBP, FZD5,
FAM174B, CALCA, SYAP1, BTBD9, MAPK4, STIM2, ZNF609, PSG4, LMAN1L, TBC1D15, RAB40C, HDDC2, FIZ1, PSG7, PSG1, OPRK1, NFS1, RHEX, GPR35, ZNF445, HNRNPA3, CMTM3, PIK3CA, CYP11B1, PADI3,
PTGFR, PKD1L2, NEFL, GPR55, TBL2, AKR7L, TSSK1B, RBP4, AIPL1, EEF1AKMT3, SPTB, XYLB, CC2D2B, COA7, SENP2, TMEM176B, MYCL, AGPAT1, LIX1L, C1orf87, AUNIP, PARP16, RGPD3, CACNG7, HPSE2,
MMS22L, RAB5B, PPP1R17, GLG1, APOBEC3C, OSMR, NCOA5, TRIM58, SNX30, PDIA6, POU4F1, TMEM63C, FAM241A, MON2, LY9, APOBEC3F, PLOD3, KBTBD4, CALU, PSG8, RNASEH2C, FCHSD2, WHRN, CWF19L2, FBXO41,
ARMC8, CPNE2, ADGRF2P, GALC, P2RY2, NRG4, PPP2R1A, ST7, GRIK1, SLC66A1, ZNF575, HECTD3, S1PR2, CFAP210, RERE, ACSM1, NME9, NOS2, P4HA3, PELO, BCL6B, MSC, CAMKV, ANK1, PTMS,
MFAP5, OLFML2B, LCE3E, ATAD3C, C10orf53, BAK1, PIK3IP1, CFTR, NR2F2, KCNB1, ZDHHC8, IL20, NME8, RGPD8, TULP3, CCDC142, TEF, KIAA1671, SLC17A9, TPD52L3, LINC02874, KCNQ4, CCBE1, NKX3-1, RGPD6,
CDC20B, IRAG1, SAP30BP, UBQLN2, MYO9B, MCTS1, ZNF629, TADA3, RBP1, GPD1, TRIM25, PIP4K2C, UBR3, ZNF671, CSPG4, RGPD5, PFN1, UBXN7, CYS1, MIGA1, GCC2, NRL, PPP2R2B, RPAP2, EMB,
RPS6KA2, VASP, NCOA4, NECAP1, FOXP4, SSX4B, KDM5C, CYP26B1, PIKFYVE, MAP4, TREM1, COPZ1, TMEM225B, TBC1D2B

Gene list: hsa-miR-3150a-3p
Link: http://www.targetscan.org/cgi-bin/targetscan/vert_70/targetscan.cgi?mirg=hsa-miR-3150a-3p
